Organism: Homo sapiens
Source: Harmonizome dataset DisGeNET Gene-Phenotype Associations
Set type: phenotype
Association: gene-phenotype associations curated from genetic association studies
Measurement: genetic association by data aggregation from genome-wide association and other genetic association studies

Genes (17):
- DLST (dihydrolipoamide S-succinyltransferase)
- FH (fumarate hydratase)
- GNAS (GNAS complex locus)
- KIF1B (kinesin family member 1B)
- MAX (MYC associated transcriptional regulator X)
- MDH2 (malate dehydrogenase 2)
- PDE4D (phosphodiesterase 4D)
- PRKAR1A (protein kinase cAMP-dependent type I regulatory subunit alpha)
- RET (ret proto-oncogene)
- SDHA (succinate dehydrogenase complex flavoprotein subunit A)
- SDHAF2 (succinate dehydrogenase complex assembly factor 2)
- SDHB (succinate dehydrogenase complex iron sulfur subunit B)
- SDHC (succinate dehydrogenase complex subunit C)
- SDHD (succinate dehydrogenase complex subunit D)
- SLC25A11 (solute carrier family 25 member 11)
- TMEM127 (transmembrane protein 127)
- VHL (von Hippel-Lindau tumor suppressor)

Gene list: Elevated Calcitonin
Calcitonin is a 32-amino acid polypeptide hormone that is produced primarily by the parafollicular cells of the thyroid. It acts to reduce blood calcium (Ca2+), opposing the effects of parathyroid hormone. (Human Phenotype Ontology, HP_0003528)
Link: https://www.disgenet.org/browser/0/1/0/C1868394
